# gga-miR-1679

Organism: Gallus gallus
Source: miRDB v6.0
Method: targets predicted by MirTarget, scored from 50 to 100; a score above 80 is most likely real

Predicted targets, score 80 to 90 (63):
- ABL1 (ABL proto-oncogene 1, non-receptor tyrosine kinase)
- ADAMTS6 (ADAM metallopeptidase with thrombospondin type 1 motif 6)
- ARHGDIA (Rho GDP dissociation inhibitor alpha)
- ATRNL1 (attractin like 1)
- AvBD9 (avian beta-defensin 9)
- BACE1 (beta-secretase 1)
- BRINP3 (BMP/retinoic acid inducible neural specific 3)
- BTF3L4 (basic transcription factor 3 like 4)
- C1orf198 (C1orf198 homolog)
- C8orf37 (C8orf37 homolog)
- CDC37L1 (cell division cycle 37 like 1)
- CDC42BPA (CDC42 binding protein kinase alpha)
- CDK6 (cyclin dependent kinase 6)
- CGRRF1 (cell growth regulator with ring finger domain 1)
- CHAC1 (ChaC glutathione specific gamma-glutamylcyclotransferase 1)
- CHRM4 (cholinergic receptor muscarinic 4)
- CHRNA8 (neuronal acetylcholine receptor subunit alpha-7-like)
- CLCN3 (chloride voltage-gated channel 3)
- CMPK1 (cytidine/uridine monophosphate kinase 1)
- COL6A1 (collagen type VI alpha 1 chain)
- CREBRF (CREB3 regulatory factor)
- DCX (doublecortin)
- DDX24 (DEAD-box helicase 24)
- DENND6A (DENN domain containing 6A)
- DUS4L (dihydrouridine synthase 4 like)
- EXPH5 (exophilin 5)
- FBXO8 (F-box protein 8)
- GPC5 (glypican 5)
- GPD2 (glycerol-3-phosphate dehydrogenase 2)
- GPRC5A (G protein-coupled receptor class C group 5 member A)
- GRK5 (G protein-coupled receptor kinase 5)
- ILKAP (ILK associated serine/threonine phosphatase)
- KLF7 (Kruppel like factor 7)
- KPNA3 (karyopherin subunit alpha 3)
- LOC422051 (zinc finger protein 91-like)
- LYPD1 (LY6/PLAUR domain containing 1)
- MASP1 (mannan binding lectin serine peptidase 1)
- MROH7L7 (maestro heat like repeat-containing protein family member 7 like 7)
- MUC27 (mucin 27, cell surface associated)
- NAA15 (N(alpha)-acetyltransferase 15, NatA auxiliary subunit)
- NAA25 (N(alpha)-acetyltransferase 25, NatB auxiliary subunit)
- NEURL1 (neuralized E3 ubiquitin protein ligase 1)
- NXN (nucleoredoxin)
- PODN (podocan)
- PPARGC1A (PPARG coactivator 1 alpha)
- PTGES3 (prostaglandin E synthase 3)
- RBBP5 (RB binding protein 5, histone lysine methyltransferase complex subunit)
- RBMS3 (RNA binding motif single stranded interacting protein 3)
- RGS20 (regulator of G-protein signaling 20)
- RNF186 (ring finger protein 186)
- RNF32 (ring finger protein 32)
- RNF6 (ring finger protein 6)
- RRAS (related RAS viral (r-ras) oncogene homolog)
- SCN5A (sodium voltage-gated channel alpha subunit 5)
- SEC14L1 (SEC14 like lipid binding 1)
- SPATA5 (spermatogenesis associated 5)
- SYNGAP1 (synaptic Ras GTPase activating protein 1)
- TMEM106B (transmembrane protein 106B)
- TMEM204 (transmembrane protein 204)
- TNPO1 (transportin 1)
- TOX2 (TOX high mobility group box family member 2)
- UGCG (UDP-glucose ceramide glucosyltransferase)
- UTP18 (UTP18, small subunit processome component)

Predicted targets, score 90 to 100 (18):
CTH, DPH2, FBXW7, HINT3, INSYN2A, LOC101749664, PNRC1, PRKG1, PUS7L, RSBN1L, S1PR3, SEPTIN14, SLC35D3, SMARCD1, SPTSSB, THSD7A, UBE2G1, WHSC1

Transcript models since retired from RefSeq, score 80 or more (41):
XM_003642995 XM_004938794 XM_004941203 XM_004941209 XM_004945948 XM_004947404 XM_004949530 XM_015275682 XM_015278173 XM_015278174 XM_015278175 XM_015278176 XM_015278177 XM_015278178 XM_015278179 XM_015278708 XM_015279041 XM_015280747 XM_015280748 XM_015280749 XM_015280771 XM_015280782 XM_015282485 XM_015283508 XM_015283509
XM_015283510 XM_015283511 XM_015283512 XM_015283514 XM_015283515 XM_015283520 XM_015284574 XM_015285084 XM_015285697 XM_015286512 XM_015286513 XM_015287037 XM_015287038 XM_015288648 XM_015291208 XM_417574
